Malignant Central Nervous System Neoplasm
Homo sapiens, Harmonizome dataset DisGeNET Gene-Disease Associations

Link: https://www.disgenet.org/browser/0/1/0/C0348374
Set type: disease
Association: gene-disease associations curated from genetic association studies
Measurement: genetic association by data aggregation from genome-wide association and other genetic association studies

Genes (17):
ALK, APC, CD276, DLG3, EGFR, IFNA1, IFNA13, IFNB1, IGF1, MLH1, MT-CO2, NDUFS7, POU5F1, PTGS2, SMARCB1, SPP1, TP53
